adult abdominal fat mass
Drosophila melanogaster, Alliance of Genome Resources curated wild-type expression

Part of the adult fat body that is found in the abdomen. It contains the majority of the adult fat body tissue, much of which forms segmental plates lining the abdominal body wall (Lei et al., 2023; Ott et al., 2024). Adipocytes and oenocytes make up the abdominal fat body (Ott et al., 2024).

Identifier: FBbt:00003213
Synonyms: abdominal fat body
Parent terms: is a portion of tissue; part of adult abdomen; part of adult postcephalic fat mass

Genes expressed here (6):
- CG10621 (uncharacterized protein): (adult stage, RNA in situ) PMID:20980240
- CG9377 (uncharacterized protein): (adult stage, RNA in situ) PMID:20980240
- cwo (clockwork orange): (adult stage, RNA in situ) PMID:20980240
- Desat1 (Desaturase 1): (adult stage, RT-PCR) PMID:19829381
- egh (egghead): (adult stage, RNA in situ) PMID:20980240
- sug (sugarbabe): (adult stage, RNA in situ) PMID:20980240
